GO term: glutaminase activity
Species: Candida albicans SC5314
Database: Gene Ontology annotations
Description: Catalysis of the reaction: L-glutamine + H2O = L-glutamate + NH4+.
Identifier: GO:0004359
Parent terms: is a hydrolase activity, acting on carbon-nitrogen (but not peptide) bonds, in linear amides
Aspect: molecular function
Evidence codes: IBA biological aspect of ancestor

Genes annotated directly (2):
- CAALFM_C201530CA (glutamine-dependent NAD(+) synthetase): enables, IBA
- SNO1 (putative pyridoxal 5'-phosphate synthase): contributes to, IBA
